Organism: Homo sapiens
Source: Harmonizome dataset HuGE Navigator Gene-Phenotype Associations
Set type: phenotype
Association: gene-phenotype associations by automated GWAS curation
Measurement: genetic association by text-mining

Genes (177):
IL16 MTR CASP3 PRKAG3 GSTM1 BRCA2 IL5RA RIPK1 HRAS CFH IL5 IL1RN ABCB1 MC1R BAX XRCC2 VEGFA IL7R KIR2DS3 PON1 NOD2 PRKAA2 HLA-A MGMT LNX2
FCGR2A HLA-DQB1 CBS CD46 MBD2 KIR3DL3 CARD11 IL12B NQO1 APEX1 IFNA1 IL10 VCAM1 KIR3DL2 MMP2 MS4A1 C1QA CD55 H2AX KIR2DS2 KIR2DL3 TGFB1 CX3CR1 LTA CCR5
MDM2 ERCC1 IL13 KIR3DP1 MTHFD2 IL3 CD79B IL21 BCL2L1 BCL2L2 LMO2 C6orf15 BRAF CFHR5 CD79A WRN CTLA4 BRCA1 IL4R MSH2 ERCC4 BCL2L10 SHMT1 IFNG IL1B
TNFRSF10A NCOA1 KIR2DS4 KDR KIR2DL1 EPHX1 HLA-DRB1 CFHR1 CASP8AP2 MLH1 MTHFS TLR4 IL10RA GGH MBP KIR3DL1 FCGR3A SLC19A1 MBL2 PIM1 CDC42BPB FOXO1 XPC TYMS NRAS
HLA-C IFNGR2 CD38 KIR2DS5 CYP1A2 EZH2 TNF BCL2L11 IL9R ERCC5 NBN KIR2DS1 IL6 TCN1 IFNGR1 BCL7A CXCR2 MYD88 KIR2DL5A JAK3 IL15 KIR2DL5B ERCC2 XRCC3 TP53
ALDH1L1 HDAC7 MTRR TP53I3 CYP1A1 RAD23B RIPK2 IL15RA AICDA BCL6 IL9 BACH2 BCL2 IL4 KIR2DP1 BCL10 CXCL12 MYC BCL7C GSTT1 KIR2DL4 LIG4 ICAM1 CYP1B1 ABCG2
KIR2DL2 BHMT CDH1 IL12A KIR3DS1 CXCL8 XRCC4 XRCC1 IL2 CCND1 NFKB1 TET2 RAG1 GSTP1 PVT1 KRAS MTHFR DEFB126 STAT1 CSF3 EXOC2 BCL2A1 MASP2 FPGS SELE
IL1A HLA-B

Gene set: Lymphoma, Large B-Cell, Diffuse
